Phenotype: Increased urinary thiosulfate
Species: Homo sapiens
Database: Human Phenotype Ontology gene annotations
Description: Increased concentration of thiosulfate(2-) in the urine.
Identifier: HP:0011943
Parent terms: is a Abnormal urine metabolite level

Genes with this phenotype in their diseases (2):
- MOCS1 (molybdenum cofactor synthesis 1): sulfite oxidase deficiency due to molybdenum cofactor deficiency type A (OMIM:252150)
- MOCS3 (molybdenum cofactor synthesis 3): Molybdenum cofactor deficiency, type B2 (OMIM:621373, 1/1)
